Organism: Homo sapiens
Source: miEAA, NPInter mature

microRNAs (1):
hsa-miR-106a-3p

microRNA set: RP11-554I8.2
